NAD (HMDB00902)
Homo sapiens, Enrichr library HMDB Metabolites

Set type: enzymes and proteins linked to a metabolite
Resource: http://www.hmdb.ca/downloads

Genes (245):
AASDHPPT, AASS, ACADS, ADCY1, ADCY2, ADCY3, ADCY4, ADCY5, ADCY6, ADCY7, ADCY8, ADCY9, ADH1A, ADH1B, ADH1C, ADH4, ADH5, ADH6, ADH7, AFMID, AHCY, AHCYL1, AHCYL2, AKR1A1, AKR1B1,
AKR1C1, AKR1C2, AKR1C3, AKR1C4, ALDH1A1, ALDH1A2, ALDH1A3, ALDH1B1, ALDH2, ALDH3A1, ALDH3A2, ALDH3B1, ALDH3B2, ALDH4A1, ALDH5A1, ALDH6A1, ALDH7A1, ALDH8A1, ALDH9A1, ART1, ART3, ART4, ART5, BDH1, BDH2,
BLVRA, BLVRB, BST1, CD38, COXFA4, COXFA4L2, CTBP1, CYB5R1, CYB5R2, CYB5R3, CYB5R4, CYP4A11, CYP4A22, DHCR7, DHFR, DHPS, DLAT, DLD, DUOX1, DUOX2, EHHADH, ENOX1, ENOX2, ENPP1, ENPP3,
FDFT1, FOXO4, GALE, GAPDH, GAPDHS, GLUD1, GLUD2, GMDS, GPD1, GPD1L, GRHPR, GSR, H6PD, HADH, HADHA, HIBADH, HPGD, HSD11B1, HSD11B2, HSD17B1, HSD17B10, HSD17B11, HSD17B12, HSD17B14, HSD17B2,
HSD17B4, HSD17B6, HSD17B7, HSD17B8, HSD3B1, HSD3B2, HSD3B7, IDH3A, IDH3B, IDH3G, IMPDH1, IMPDH2, ISYNA1, KMO, KYNU, LDHA, LDHAL6A, LDHAL6B, LDHB, LDHC, MDH1, MDH2, ME1, ME2, ME3,
MSMO1, MT-ND1, MT-ND2, MT-ND3, MT-ND4, MT-ND4L, MT-ND5, MT-ND6, MTHFD1, MTHFD2, MTHFD2L, MTHFR, NADK, NADSYN1, NAMPT, NDUFA1, NDUFA10, NDUFA11, NDUFA12, NDUFA13, NDUFA2, NDUFA3, NDUFA5, NDUFA6, NDUFA7,
NDUFA8, NDUFA9, NDUFAB1, NDUFB1, NDUFB10, NDUFB11, NDUFB2, NDUFB3, NDUFB4, NDUFB5, NDUFB6, NDUFB7, NDUFB8, NDUFB9, NDUFC1, NDUFC2, NDUFS1, NDUFS2, NDUFS3, NDUFS4, NDUFS5, NDUFS6, NDUFS7, NDUFS8, NDUFV1,
NDUFV2, NDUFV3, NMNAT1, NMNAT2, NMNAT3, NMRK1, NMRK2, NNT, NQO1, NQO2, NSDHL, NUDT12, NUDT7, NXN, OGDH, OGDHL, PARP1, PARP10, PARP11, PARP12, PARP14, PARP15, PARP16, PARP2, PARP3,
PARP4, PARP6, PARP8, PARP9, PDHA1, PDHA2, PDHB, PHGDH, PRODH, PTGR1, PTGR2, PYCR1, PYCR2, PYCR3, QDPR, QPRT, RDH5, RETSAT, SC5D, SCCPDH, SIRT1, SIRT2, SIRT3, SIRT4, SIRT5,
SIRT6, SIRT7, SLC25A1, SORD, STEAP1, STEAP2, STEAP3, STEAP4, TDH, TGDS, TIPARP, TNKS, TNKS2, TRPM2, TRPT1, TYR, UGDH, UROC1, UXS1, XDH
